# chromatin remodeling

Organism: Mus musculus
Source: miEAA, miRPathDB GO Biological process mature

microRNAs (4):
mmu-miR-222-3p, mmu-miR-1a-3p, mmu-miR-2861, mmu-miR-206-3p
